Organism: Nakaseomyces glabratus CBS 138
Source: Gene Ontology annotations
Aspect: molecular function
Evidence codes: IEA electronic annotation

Genes annotated directly: enables, IEA (12):
COF1 CAGL0F00517g CAGL0L05390g CAGL0K07095g CAGL0M12595g CAGL0G07909g CAGL0L08338g CAGL0J08206g CAGL0K03487g CAGL0K02783g CAGL0K01595g CAGL0G04895g

Further genes annotated to more specific terms (1):
- AIP1 (Aip1p)

GO term: actin filament binding
Binding to an actin filament, also known as F-actin, a helical filamentous polymer of globular G-actin subunits.
Identifier: GO:0051015
Synonyms: F-actin binding
Parent terms: is a actin binding; is a protein-containing complex binding
Child terms with annotated genes: actin lateral binding (1)
